Organism: Arabidopsis thaliana
Source: Gene Ontology annotations
Aspect: molecular function
Evidence codes: IBA biological aspect of ancestor; IDA direct assay; IEA electronic annotation; IGI genetic interaction; IMP mutant phenotype

Genes annotated directly (3):
- AAE7 (acyl-activating enzyme 7): enables, IDA PMID:12805634; IDA PMID:15533942; IGI with ACS PMID:31874860; IMP PMID:31874860; 1 more
- ACS: enables, IMP PMID:18552233; IGI with AAE7 PMID:31874860; IMP PMID:31874860; IEA; 1 more
- AT1G21540: enables, IDA PMID:34942034

GO term: acetyl-CoA synthetase activity
Catalysis of the reaction: acetate + ATP + CoA = acetyl-CoA + AMP + diphosphate.
Identifier: GO:0003987
Synonyms: acetate-CoA ligase activity; acetyl-coenzyme A synthetase activity
Parent terms: is a CoA-ligase activity
